Phenotype: resistance to chemicals: increased (jawsamycin)
Species: Saccharomyces cerevisiae S288C
Database: Saccharomyces Genome Database phenotype annotations
Parent terms: is a resistance to chemicals: increased

Genes whose perturbation gives this phenotype (1):
- SPT14 (phosphatidylinositol N-acetylglucosaminyltransferase SPT14): unspecified, heterozygous diploid, IC50 increased from 0.07 μM in wt cells to 1.51 μM in the dominant mutant, a 21-fold increase PMID:32636417; unspecified, heterozygous diploid, IC50 increased from 0.07 μM in wt cells to 0.82 μM in the dominant mutant, an 11-fold increase PMID:32636417; unspecified, heterozygous diploid, IC50 increased from 0.07 μM in wt cells to 6.83 μM in the dominant mutant, a 98-fold increase PMID:32636417
